Homocysteine measurement
Homo sapiens, DisGeNET, all sources

UMLS: C2242817
Class: Laboratory Procedure

Score 0.1 to 0.3 (23):
ABO, CBS, CPS1, TRDMT1, FANCA, MTHFR, MTR, PRDX1, PSPH, CUBN, GABBR2, MFN2, SLC17A3, ALDH1L1, ADAMTS13, CD2AP, MMACHC, FGF21, NOX4, GTPBP10, HNF1A-AS1, C1orf167, C1orf167-AS1
